post-embryonic root morphogenesis
Arabidopsis thaliana, Gene Ontology annotations

The process in which the anatomical structures of the post-embryonic root are generated and organized. The post-embryonic root is the root formed after the embryonic phase has been completed.

Identifier: GO:0010101
Parent terms: is a root morphogenesis; is a post-embryonic plant organ morphogenesis; part of post-embryonic root development
Child terms with annotated genes: lateral root morphogenesis (79)
Aspect: biological process
Evidence codes: IMP mutant phenotype

Genes annotated directly (1):
- AT1G02410 (cytochrome c oxidase assembly protein CtaG / Cox11 family): acts upstream of or within, IMP PMID:26734017

Further genes annotated to more specific terms (79):
- WOX12 (WUSCHEL related homeobox 12)
- AIR12 (auxin-induced in root cultures-like protein)
- RPD1 (Ubiquitin carboxyl-terminal hydrolase family protein)
- AtHB23 (homeobox protein 23)
- ICK1 (Cyclin-dependent kinase inhibitor family protein)
- HB-2 (homeobox protein 2)
- AIL5 (AINTEGUMENTA-like 5)
- LAX3 (uncharacterized protein)
- AT2G17500 (Auxin efflux carrier family protein)
- AT1G71090 (Auxin efflux carrier family protein)
- AT1G72490 (uncharacterized protein)
- AIL6 (AINTEGUMENTA-like 6)
- EXO70A1 (exocyst subunit exo70 family protein A1)
- AGL79 (AGAMOUS-like 79)
- MKK6 (MAP kinase kinase 6)
- AMT1;1 (ammonium transporter 1;1)
- LACS2 (long-chain acyl-CoA synthetase 2)
- PLP5 (PATATIN-like protein 5)
- AT4G35910 (Adenine nucleotide alpha hydrolases-like superfamily protein)
- HSL2 (HAESA-like 2)
- PCN (Transducin family protein / WD-40 repeat family protein)
- NodGS (nodulin/glutamine synthase-like protein)
- NPH4 (Transcriptional factor B3 family protein / auxin-responsive factor AUX/IAA-like protein)
- CEG (F-box and associated interaction domains-containing protein)
- ARF19 (auxin response factor 19)
- CYP38 (cyclophilin 38)
- AIR9 (Outer arm dynein light chain 1 protein)
- IAA8 (indoleacetic acid-induced protein 8)
- LOX1 (lipoxygenase 1)
- AUX1 (Transmembrane amino acid transporter family protein)
- TIR1 (F-box/RNI-like superfamily protein)
- ATXR2 (histone-lysine N-methyltransferase ATXR2)
- RPT2a (regulatory particle AAA-ATPase 2A)
- EXPA14 (expansin A14)
- CYCA2;3 (CYCLIN A2;3)
- AIL7 (AINTEGUMENTA-like 7)
- AT5G66815 (uncharacterized protein)
- AT5G43590 (Acyl transferase/acyl hydrolase/lysophospholipase superfamily protein)
- LRS1 (Transducin/WD40 repeat-like superfamily protein)
- AMT1;3 (ammonium transporter 1;3)
- BIG (auxin transport protein (BIG))
- PUCHI (Integrase-type DNA-binding superfamily protein)
- IAA14 (indole-3-acetic acid inducible 14)
- NEK5 (Serine/Threonine kinase catalytic domain protein)
- AT2G42490 (Copper amine oxidase family protein)
- ILR2 (iaa-leucine resistant 2)
- LBD13 (LOB domain-containing protein 13)
- PLP1 (Acyl transferase/acyl hydrolase/lysophospholipase superfamily protein)
- AT2G18480 (Major facilitator superfamily protein)
- IAA28 (indole-3-acetic acid inducible 28)
- SRD2 (snRNA activating complex family protein)
- ASB1 (anthranilate synthase beta subunit 1)
- GN (sec7 domain-containing protein)
- XBAT32 (uncharacterized protein)
- LOX5 (PLAT/LH2 domain-containing lipoxygenase family protein)
- IDA (Putative membrane lipoprotein)
- XIP1 (Leucine-rich repeat transmembrane protein kinase family protein)
- NOXY2 (uncharacterized protein)
- PIP5K2 (phosphatidylinositol-4-phosphate 5-kinase 2)
- LBD18 (LOB domain-containing protein 18)
- EXPA17 (expansin A17)
- PMT5 (polyol/monosaccharide transporter 5)
- SRO1 (uncharacterized protein)
- CLE16 (CLAVATA3/ESR-RELATED 16)
- LBD29 (lateral organ boundaries-domain 29)
- CLE17 (CLAVATA3/ESR-RELATED 17)
- HAE (Leucine-rich receptor-like protein kinase family protein)
- ATMPK13 (Protein kinase superfamily protein)
- AIR3 (Subtilisin-like serine endopeptidase family protein)
- SKP2A (F-box/RNI-like superfamily protein)
- TADA (tRNA arginine adenosine deaminase)
- CR4 (crinkly4)
- RLF (reduced lateral root formation)
- WOX11 (WUSCHEL related homeobox 11)
- AT2G33680 (Tetratricopeptide repeat (TPR)-like superfamily protein)
- AIR1 (Auxin-Induced in Root cultures 1)
- LBD16 (lateral organ boundaries-domain 16)
- ASA1 (anthranilate synthase alpha subunit 1)
- RCD1 (WWE protein-protein interaction domain protein family)
